late endosome to vacuole transport via multivesicular body sorting pathway
Caenorhabditis elegans, Gene Ontology annotations

The directed movement of substances from endosomes to vacuoles by a pathway in which molecules are sorted into multivesicular bodies, which then fuse with the vacuole.

Identifier: GO:0032511
Synonyms: endosome to vacuole transport via MVB sorting pathway
Parent terms: is a endosome transport via multivesicular body sorting pathway; is a late endosome to vacuole transport
Child terms with annotated genes: protein transport to vacuole involved in ubiquitin-dependent protein catabolic process via the multivesicular body sorting pathway (6)
Aspect: biological process
Evidence codes: IBA biological aspect of ancestor

Genes annotated directly: involved in, IBA (5):
- R12C12.5 (Charged multivesicular body protein 4b)
- vps-60 (Charged multivesicular body protein 5)
- vps-20 (Charged multivesicular body protein 6)
- chmp-7 (CHMP7 winged helix domain-containing protein)
- vps-32.1 (Charged multivesicular body protein 4b)

Further genes annotated to more specific terms (6):
ego-2, stam-1, vps-22, vps-25, vps-28, vps-36
